Organism: Homo sapiens
Source: Enrichr library MAGMA Drugs and Diseases
Set type: genes mapped to variants associated with a trait
Resource: https://github.com/nybell/drugsets/tree/main/DATA/GENESETS

Genes (10):
- ADRB1 (adrenoceptor beta 1)
- ADRB2 (adrenoceptor beta 2)
- AR (androgen receptor)
- CYP1A2 (cytochrome P450 family 1 subfamily A member 2)
- CYP2C19 (cytochrome P450 family 2 subfamily C member 19)
- CYP2C9 (cytochrome P450 family 2 subfamily C member 9)
- CYP2D6 (cytochrome P450 family 2 subfamily D member 6 (gene/pseudogene))
- CYP3A4 (cytochrome P450 family 3 subfamily A member 4)
- KCNE1 (potassium voltage-gated channel subfamily E regulatory subunit 1)
- KCNH2 (potassium voltage-gated channel subfamily H member 2)

Gene set: Sotalol
